Organism: Homo sapiens
Source: Harmonizome dataset PFOCR Pathway Figure Associations 2023
Set type: pathway

Genes (12):
AGK MME ARG1 ADK ASL PDC OTC PGD NAGS ACD AGT RPE

Gene list: PMC3161734__F3
Predicting the Physiological Role of Circadian Metabolic Regulation in the Green Alga Chlamydomonas reinhardtii (Pathway Figure Optical Character Recognition, )
Study: PMC3161734
Link: https://pfocr.wikipathways.org/figures/PMC3161734__F3.html
